Organism: Gallus gallus
Source: Gene Ontology annotations
Aspect: biological process
Evidence codes: IBA biological aspect of ancestor; IEA electronic annotation

Genes annotated directly (7):
- MYOD1 (myogenic differentiation 1): involved in, IBA; IEA
- LEMD2 (LEM domain containing 2): involved in, IEA
- BBS5 (Bardet-Biedl syndrome 5): involved in, IEA
- MYOG (myogenin): involved in, IBA
- MYF5 (myogenic factor 5): involved in, IBA
- MYF6 (myogenic factor 6): involved in, IBA
- MYLK2 (myosin light chain kinase 2): involved in, IEA

Further genes annotated to more specific terms (5):
MEGF10 MSTN MUSTN1 PAX7 SIX5

GO term: skeletal muscle cell differentiation
The process in which a relatively unspecialized cell acquires specialized features of a skeletal muscle cell, a somatic cell located in skeletal muscle.
Identifier: GO:0035914
Parent terms: is a cell differentiation; part of skeletal muscle tissue development
Child terms with annotated genes: skeletal muscle satellite cell differentiation (5); skeletal muscle fiber differentiation (1)
